Organism: Homo sapiens
Source: miEAA, GO Annotations indirect mature

microRNAs (140):
- hsa-let-7b-5p
- hsa-let-7i-5p
- hsa-miR-1-3p
- hsa-miR-100-5p
- hsa-miR-101-3p
- hsa-miR-101-5p
- hsa-miR-105-5p
- hsa-miR-10a-5p
- hsa-miR-1180-3p
- hsa-miR-1206
- hsa-miR-1207-5p
- hsa-miR-1226-3p
- hsa-miR-1227-3p
- hsa-miR-1237-5p
- hsa-miR-124-3p
- hsa-miR-1247-5p
- hsa-miR-1267
- hsa-miR-1271-3p
- hsa-miR-1277-5p
- hsa-miR-1321
- hsa-miR-1323
- hsa-miR-133a-5p
- hsa-miR-136-5p
- hsa-miR-138-5p
- hsa-miR-140-5p
- hsa-miR-144-3p
- hsa-miR-145-5p
- hsa-miR-148a-3p
- hsa-miR-148b-3p
- hsa-miR-152-3p
- hsa-miR-155-5p
- hsa-miR-190a-3p
- hsa-miR-197-3p
- hsa-miR-199a-5p
- hsa-miR-203a-3p
- hsa-miR-206
- hsa-miR-210-3p
- hsa-miR-2277-5p
- hsa-miR-2681-5p
- hsa-miR-30b-5p
- hsa-miR-3127-5p
- hsa-miR-3148
- hsa-miR-3149
- hsa-miR-3184-5p
- hsa-miR-3194-3p
- hsa-miR-329-3p
- hsa-miR-335-5p
- hsa-miR-338-5p
- hsa-miR-33a-3p
- hsa-miR-33b-3p
- hsa-miR-362-3p
- hsa-miR-3668
- hsa-miR-3692-5p
- hsa-miR-370-3p
- hsa-miR-3714
- hsa-miR-376a-2-5p
- hsa-miR-3910
- hsa-miR-3918
- hsa-miR-3935
- hsa-miR-409-3p
- hsa-miR-423-5p
- hsa-miR-4270
- hsa-miR-4276
- hsa-miR-4329
- hsa-miR-4422
- hsa-miR-4441
- hsa-miR-4488
- hsa-miR-449b-3p
- hsa-miR-4524a-3p
- hsa-miR-455-5p
- hsa-miR-4649-5p
- hsa-miR-4688
- hsa-miR-4691-5p
- hsa-miR-4697-5p
- hsa-miR-4735-5p
- hsa-miR-4739
- hsa-miR-4756-5p
- hsa-miR-4763-3p
- hsa-miR-4763-5p
- hsa-miR-4775
- hsa-miR-4793-5p
- hsa-miR-484
- hsa-miR-486-3p
- hsa-miR-495-3p
- hsa-miR-498-5p
- hsa-miR-5011-5p
- hsa-miR-506-3p
- hsa-miR-5090
- hsa-miR-515-3p
- hsa-miR-515-5p
- hsa-miR-5189-3p
- hsa-miR-5196-3p
- hsa-miR-519e-3p
- hsa-miR-519e-5p
- hsa-miR-524-5p
- hsa-miR-548o-3p
- hsa-miR-550a-3-5p
- hsa-miR-550a-5p
- hsa-miR-5585-3p
- hsa-miR-5591-3p
- hsa-miR-561-5p
- hsa-miR-568
- hsa-miR-5691
- hsa-miR-570-3p
- hsa-miR-590-3p
- hsa-miR-592
- hsa-miR-6131
- hsa-miR-646
- hsa-miR-6505-5p
- hsa-miR-6516-3p
- hsa-miR-653-5p
- hsa-miR-6721-5p
- hsa-miR-6729-5p
- hsa-miR-6743-5p
- hsa-miR-6754-5p
- hsa-miR-6758-3p
- hsa-miR-6775-5p
- hsa-miR-6792-3p
- hsa-miR-6795-3p
- hsa-miR-6805-3p
- hsa-miR-6805-5p
- hsa-miR-6807-5p
- hsa-miR-6826-3p
- hsa-miR-6830-5p
- hsa-miR-6835-3p
- hsa-miR-6884-3p
- hsa-miR-6887-3p
- hsa-miR-6893-3p
- hsa-miR-6894-3p
- hsa-miR-7106-5p
- hsa-miR-7154-5p
- hsa-miR-744-5p
- hsa-miR-766-5p
- hsa-miR-8060
- hsa-miR-8068
- hsa-miR-8080
- hsa-miR-8485
- hsa-miR-9-3p
- hsa-miR-95-5p
- hsa-miR-99a-5p

microRNA set: cochlea morphogenesis (GO:0090103)
